microRNA set: tracheoesophageal septum formation (GO:1905327)
Species: Mus musculus
Database: miEAA, GO Annotations indirect mature

microRNAs (11):
mmu-miR-126a-5p, mmu-miR-17-5p, mmu-miR-1912-3p, mmu-miR-210-3p, mmu-miR-344d-3p, mmu-miR-344e-3p, mmu-miR-410-3p, mmu-miR-425-5p, mmu-miR-669a-3-3p, mmu-miR-669a-3p, mmu-miR-669o-3p
